microRNA set: BTN2A2
Species: Homo sapiens
Database: miEAA, miRTarBase mature

microRNAs (16):
hsa-miR-4685-5p, hsa-miR-7153-5p, hsa-miR-19b-3p, hsa-miR-6829-3p, hsa-miR-1915-3p, hsa-miR-146b-5p, hsa-miR-6837-5p, hsa-miR-6791-3p, hsa-miR-146a-5p, hsa-miR-4324, hsa-miR-6764-5p, hsa-miR-4251, hsa-miR-589-5p, hsa-miR-3918, hsa-miR-660-3p, hsa-miR-4512
